Organism: Mus musculus
Source: miEAA, miRTarBase mature

microRNAs (2):
mmu-miR-24-3p, mmu-miR-34b-5p

microRNA set: Calu
